Organism: Homo sapiens
Source: miEAA, miRPathDB Reactome mature

microRNAs (24):
hsa-let-7a-5p hsa-miR-126-3p hsa-miR-139-5p hsa-miR-143-3p hsa-miR-200b-3p hsa-miR-200c-3p hsa-miR-206 hsa-miR-214-3p hsa-miR-218-1-3p hsa-miR-27a-3p hsa-miR-302a-5p hsa-miR-3143 hsa-miR-376c-3p hsa-miR-429 hsa-miR-433-3p hsa-miR-448 hsa-miR-4632-3p hsa-miR-4643 hsa-miR-483-3p hsa-miR-497-5p hsa-miR-543 hsa-miR-548b-3p hsa-miR-622 hsa-miR-663a

microRNA set: Signaling by FGFR4 in disease
